Compounds and their targets, Probes & Drugs
Organism: Homo sapiens
Each line gives the genes, then the name.

GNRHR (cellular pActivity 9.09) -> [D-Ncy(isopropyl)7]acyline
GNRHR (cellular pActivity 9.1) -> [Ncy(methyl)10]acyline
GNRHR (cellular pActivity 9.14) -> [D-Ncy(2-naphthyl)1]acyline
GNRHR (cellular pActivity 9.22) -> [4Aph(CO-NH-OCH3)5]degarelix
GNRHR (cellular pActivity 9.22) -> [D-Ncy(methyl)10] acyline
GNRHR (cellular pActivity 9.29) -> [D-4Aph(CO-NH-OCH3)6]degarelix
GNRHR (cellular pActivity 9.51) -> [Ncy(isopropyl)7]acyline
GNRHR (inhibitor, antagonist; biochemical pActivity 10.0; cellular pActivity 8.72; drug target) -> SUFUGOLIX
GNRHR (inhibitor, antagonist; biochemical pActivity 8.6; cellular pActivity 9.16; drug target) -> ACYLINE
GNRHR (modulator) -> Ozarelix
GNRHR (modulator) -> DETIRELIX
GOT1 (biochemical pActivity 4.07; cellular pActivity 4.07) -> iGOT1-01
GOT1 (biochemical pActivity 5.09) -> GOT1 inhibitor-1
GOT1 (biochemical pActivity 5.1) -> PF-04859989
GOT1 (biochemical pActivity 5.54) -> Aspulvinone O
GP1 (covalent; biochemical pActivity 5.18) -> PD138274
GP1 (covalent; biochemical pActivity 6.52) -> PD138284
GP1 (covalent; biochemical pActivity 6.74) -> PD138270
GP1 (covalent; biochemical pActivity 6.88) -> PD138272
GP1 (covalent; biochemical pActivity 7.17) -> PD138282
GP6 (biochemical pActivity 4.82) -> (S)-S007-1558
GP6 (biochemical pActivity 8.19) -> GLAUCOCALYXIN A
GPAM (biochemical pActivity 5.05) -> GPAT-IN-1
GPBAR1 (agonist; biochemical pActivity 6.42; cellular pActivity 6.02) -> INT-777
GPBAR1 (agonist; biochemical pActivity 7.08) -> XYT528B
GPBAR1 (agonist; biochemical pActivity 8.17) -> compound 11d [PMID: 34406006]
GPBAR1 (agonist; biochemical pActivity 8.7; cellular pActivity 8.75) -> TGR5 Receptor Agonist 4
GPBAR1 (agonist; biochemical pActivity 9.42) -> compound 15 [PMID: 25411721]
GPBAR1 (biochemical pActivity 5.4); EPHA2 (biochemical pActivity 6.4) -> UniPR129
GPBAR1 (biochemical pActivity 6.0; cellular pActivity 5.89) -> SB-756050
GPBAR1 (biochemical pActivity 6.5); NR1H4 (cellular pActivity 6.54) -> Glyco-Obeticholic Acid
GPBAR1 (biochemical pActivity 6.67; cellular pActivity 7.82) -> CHEMBL3234871
GPBAR1 (biochemical pActivity 6.69); NR1H4 (cellular pActivity 6.64) -> Tauro-Obeticholic Acid
GPBAR1 (biochemical pActivity 7.1; cellular pActivity 6.8); CYP3A4 (biochemical pActivity 5.9); CYP2C19 (biochemical pActivity 6.5) -> PD242946
GPBAR1 (biochemical pActivity 7.41; cellular pActivity 7.44) -> PD127847
GPBAR1 (biochemical pActivity 9.0; cellular pActivity 9.0) -> PD242520
GPBAR1 (cellular pActivity 4.32) -> PD054038
GPBAR1 (cellular pActivity 4.33) -> norUrsodeoxycholic acid
GPBAR1 (cellular pActivity 4.43) -> Glycohyodeoxycholic Acid
GPBAR1 (cellular pActivity 4.47); NR1H4 (cellular pActivity 4.01); ENPP2 (cellular pActivity 8.09) -> glycoursodeoxycholic acid
